NYV1
Saccharomyces cerevisiae, YeastEnrichr library PPI Hubs BioGRID 2018

Set type: interaction partners of the named gene

Genes (59):
PEP12, SYN8, VAM3, LGE1, VPS41, APL6, APL5, SSA1, PHO85, SSE1, FAR3, VAM6, VAM7, PMC1, TOP1, MCM16, SSO1, SEC17, TDH3, SSA2, SSB1, DID2, END3, DHH1, ATG8,
SEC22, DED1, VPS33, GOS1, APM3, DYN1, NKP2, SKN7, PAB1, TEF2, VPS34, BET1, TRX1, VMA5, VMA2, HXT8, TLG1, NYV1, BEM1, CDC19, SRO9, YHL009W-A, PDC1, VAB2, YKT6,
SED5, VPS16, ACT1, YJL113W, IVY1, TSC11, TDH2, NAB2, VTI1
